Pathway: D-arginine and D-ornithine metabolic pathway
Species: Rattus norvegicus
Database: Rat Genome Database Pathway Ontology annotations
Description: Those metabolic reactions involving D-arginine and D-ornithine as depicted in the KEGG diagram.
Identifier: PW:0000082
Parent terms: is a metabolic pathway of other amino acids
Evidence codes: IEA electronic annotation

Genes annotated directly (1):
- Dao (D-amino-acid oxidase): IEA from KEGG
